Organism: Homo sapiens
Source: miEAA, NPInter mature

microRNAs (1):
- hsa-miR-153-3p

microRNA set: OSBPL6
